# abnormal ureteropelvic junction morphology

Organism: Mus musculus
Source: Mouse Genome Informatics, Mammalian Phenotype annotations of single-gene genotypes

any structural anomaly of the junction between the ureter and the renal pelvis of the kidney

Genes whose perturbation gives this phenotype (3):
- Adamts1 (ADAM metallopeptidase with thrombospondin type 1 motif 1): Adamts1<tm1Hku>/Adamts1<tm1Hku> PMID:10811842
- Scarb2 (scavenger receptor class B, member 2): Scarb2<tm1Psa>/Scarb2<tm1Psa> PMID:12620969
- Id2 (inhibitor of DNA binding 2): Id2<tm1Yyk>/Id2<tm1Yyk> PMID:15569159

Further genes annotated to more specific terms (1):
- Agtr2 (angiotensin II receptor, type 2)

Identifier: MP:0011487
Synonyms: abnormal pelviureteric junction morphology
Parent terms: is a abnormal renal/urinary system morphology
Child terms with annotated genes: ureteropelvic junction atresia (1); ureteropelvic junction stenosis (2); ureteropelvic junction obstruction (2)
